galactokinase activity
Drosophila melanogaster, Gene Ontology annotations

Catalysis of the reaction: D-galactose + ATP = alpha-D-galactose 1-phosphate + ADP + 2 H+.

Identifier: GO:0004335
Parent terms: is a phosphotransferase activity, alcohol group as acceptor; is a carbohydrate kinase activity
Aspect: molecular function
Evidence codes: IBA biological aspect of ancestor; IEA electronic annotation; IMP mutant phenotype

Genes annotated directly (1):
- Galk (Galactokinase): enables, IMP PMID:27562100; IEA; IBA
